# GW441756X

Organism: Homo sapiens
Source: DGIdb

Targets (65):
- ALK (ALK receptor tyrosine kinase): DTC
- AURKA (aurora kinase A): DTC
- AURKB (aurora kinase B): DTC
- BLK (BLK proto-oncogene, Src family tyrosine kinase): DTC
- BRSK1 (BR serine/threonine kinase 1): DTC
- CAMK2D (calcium/calmodulin dependent protein kinase II delta): DTC
- CAMK2G (calcium/calmodulin dependent protein kinase II gamma): DTC
- CDK1 (cyclin dependent kinase 1): DTC
- CDK2 (cyclin dependent kinase 2): DTC
- CDK5 (cyclin dependent kinase 5): DTC
- CHEK2 (checkpoint kinase 2): DTC
- CLK2 (CDC like kinase 2): DTC
- CLK4 (CDC like kinase 4): DTC
- CSNK1A1 (casein kinase 1 alpha 1): DTC
- CSNK1D (casein kinase 1 delta): DTC
- CSNK2A1 (casein kinase 2 alpha 1): DTC
- DYRK1A (dual specificity tyrosine phosphorylation regulated kinase 1A): DTC
- FER (FER tyrosine kinase): DTC
- FGFR1 (fibroblast growth factor receptor 1): DTC
- FLT4 (fms related receptor tyrosine kinase 4): DTC
- FRK (fyn related Src family tyrosine kinase): DTC
- GSK3B (glycogen synthase kinase 3 beta): DTC
- HIPK2 (homeodomain interacting protein kinase 2): DTC
- HIPK4 (homeodomain interacting protein kinase 4): DTC
- IGF1R (insulin like growth factor 1 receptor): DTC
- INSR (insulin receptor): DTC
- IRAK1 (interleukin 1 receptor associated kinase 1): DTC
- IRAK4 (interleukin 1 receptor associated kinase 4): DTC
- ITK (IL2 inducible T cell kinase): DTC
- KDR (kinase insert domain receptor): DTC
- LCK (LCK proto-oncogene, Src family tyrosine kinase): DTC
- LYN (LYN proto-oncogene, Src family tyrosine kinase): DTC
- MAP3K20 (mitogen-activated protein kinase kinase kinase 20): DTC
- MAP4K2 (mitogen-activated protein kinase kinase kinase kinase 2): DTC
- MAP4K4 (mitogen-activated protein kinase kinase kinase kinase 4): DTC
- MAP4K5 (mitogen-activated protein kinase kinase kinase kinase 5): DTC
- MAPK9 (mitogen-activated protein kinase 9): DTC
- MAPT (microtubule associated protein tau): DTC
- MARK2 (microtubule affinity regulating kinase 2): DTC
- MARK3 (microtubule affinity regulating kinase 3): DTC
- MINK1 (misshapen like kinase 1): DTC
- NEK2 (NIMA related kinase 2): DTC
- NEK4 (NIMA related kinase 4): DTC
- NTRK1 (neurotrophic receptor tyrosine kinase 1): DTC
- NTRK2 (neurotrophic receptor tyrosine kinase 2): DTC
- NTRK3 (neurotrophic receptor tyrosine kinase 3): DTC
- PHKG2 (phosphorylase kinase catalytic subunit gamma 2): DTC
- PIM1 (Pim-1 proto-oncogene, serine/threonine kinase): DTC
- PIM3 (Pim-3 proto-oncogene, serine/threonine kinase): DTC
- PKN2 (protein kinase N2): DTC
- PRKAA1 (protein kinase AMP-activated catalytic subunit alpha 1): DTC
- PRKD2 (protein kinase D2): DTC
- PRKD3 (protein kinase D3): DTC
- RET (ret proto-oncogene): DTC
- ROCK1 (Rho associated coiled-coil containing protein kinase 1): DTC
- ROCK2 (Rho associated coiled-coil containing protein kinase 2): DTC
- RPS6KA3 (ribosomal protein S6 kinase A3): DTC
- RPS6KB1 (ribosomal protein S6 kinase B1): DTC
- SGK2 (serum/glucocorticoid regulated kinase 2): DTC
- SLK (STE20 like kinase): DTC
- SRC (SRC proto-oncogene, non-receptor tyrosine kinase): DTC
- STK17A (serine/threonine kinase 17a): DTC
- STK3 (serine/threonine kinase 3): DTC
- SYK (spleen associated tyrosine kinase): DTC
- YES1 (YES proto-oncogene 1, Src family tyrosine kinase): DTC
